Gene list: salmeterol
Species: Homo sapiens
Database: Harmonizome dataset CTD Gene-Chemical Interactions
Link: http://ctdbase.org/detail.go?type=chem&acc=C057823
Set type: chemical
Association: gene-chemical associations by manual literature curation
Measurement: association by literature curation

Genes (24):
- ADRB1 (adrenoceptor beta 1)
- ADRB2 (adrenoceptor beta 2)
- ADRB3 (adrenoceptor beta 3)
- BCL2 (BCL2 apoptosis regulator)
- CASP3 (caspase 3)
- CASP8 (caspase 8)
- CCL11 (C-C motif chemokine ligand 11)
- CCL2 (C-C motif chemokine ligand 2)
- CFTR (CF transmembrane conductance regulator)
- CSF2 (colony stimulating factor 2)
- CYP2C8 (cytochrome P450 family 2 subfamily C member 8)
- H4C16 (H4 histone 16)
- IL1B (interleukin 1 beta)
- MAPK1 (mitogen-activated protein kinase 1)
- MAPK3 (mitogen-activated protein kinase 3)
- NFKBIA (NFKB inhibitor alpha)
- NHERF1 (NHERF family PDZ scaffold protein 1)
- NR3C1 (nuclear receptor subfamily 3 group C member 1)
- PPARG (peroxisome proliferator activated receptor gamma)
- RELA (RELA proto-oncogene, NF-kB subunit)
- RNASE2 (ribonuclease A family member 2)
- RNASE3 (ribonuclease A family member 3)
- SLC22A3 (solute carrier family 22 member 3)
- TNF (tumor necrosis factor)
